microRNA set: cellular response to interleukin-18 (GO:0071351)
Species: Mus musculus
Database: miEAA, GO Annotations indirect mature

microRNAs (2):
mmu-miR-125a-5p, mmu-miR-146a-5p
